Nicardipine
Homo sapiens, Enrichr library MAGMA Drugs and Diseases

Set type: genes mapped to variants associated with a trait
Resource: https://github.com/nybell/drugsets/tree/main/DATA/GENESETS

Genes (15):
ABCB1, ADORA3, AR, ATAD5, ATXN2, BDNF, CACNA1C, CBX1, CYP3A4, DRD1, EHMT2, IL1B, MTOR, NR1I2, PRL
